hereditary spastic paraplegia 53
Homo sapiens, GenCC gene-disease validity submissions

Identifier: MONDO:0013962

Genes (1):
- VPS37A (VPS37A subunit of ESCRT-I): limited (autosomal recessive, Ambry Genetics); limited (autosomal recessive, Labcorp Genetics (formerly Invitae)) PMID:22717650; supportive (autosomal recessive, Orphanet) PMID:22717650; moderate (autosomal recessive, PanelApp Australia) PMID:22717650
